# EGR2 (early growth response 2)

Organism: Homo sapiens
Source: ChEA3 tissue library, urinary
Content: genes co-expressed with the factor in samples of this tissue

Co-expressed genes (300):
EGR1, IER2, JUN, CSRNP1, ZFP36, ARC, FOSB, JUNB, ATF3, FOS, JUND, BTG2, SOCS3, SLC25A25, NR4A1, PPP1R15A, MCL1, NR4A2, SRF, MIDN, NR4A3, KLF6, DUSP1, TRIB1, OSM,
KDM6B, KLF2, CBX4, KLF10, DCC, C1QTNF3, ZFP36L1, KLF4, NR2F1, APBB3, NR2F2, RNF44, GADD45B, FFAR3, CD83, WASF3, RARA, EGR4, TSHZ1, HBEGF, PLEK, BMPER, MBD6, ZNF331, NLRP3,
PCDHGA2, HES1, EFS, HOXC10, PAX2, ERF, PNRC1, BAHCC1, PER1, PSMC1P5, CCN2, TOB2, HOXB2, EGR3, RP11-325P15.1, ST8SIA2, SSBP3, WAS, DTX3, GAL3ST3, CNTFR, ADGRG2, PLEKHO2, CHST1, RGCC,
IKZF4, SYNGAP1, IRF2BPL, SLIT1, EYA1, ELFN1, NUAK2, ZNF423, BTG1, NFKBID, DLG4, MIDEAS, UNCX, NPAS4, CBFA2T3, SERTAD1, DUSP5, DCHS1, PRKCB, CREM, LRRC30, ZNF467, PLEKHG2, BOC, FBN3,
CD300LB, RTL5, GPR183, HOXD11, TNFRSF1B, FHIP1B, MTND2P5, ID4, C1QTNF4, MYADM, CD69, ADAMTS10, PCDH15, RSPO1, AC108448.2, SIX5, CCN1, ID3, SIX2, LYPD1, TMEM88, PCDHGC3, MATCAP1, CPAMD8, FNBP1,
CCDC88C, CPNE5, SERTAD3, MEF2D, NRROS, KDM2B, FRMD4A, ZNF521, NNAT, EVL, APOLD1, TSPOAP1, AMOTL2, TAMALIN, PLEKHO1, SF1, LIMD2, HOXA3, PRDX3P3, BCL11B, NTRK2, DDAH2, TAFA5, PHF1, ITGA8,
JPH4, SEPTIN6, REC8, ZNF362, FBXL7, COL26A1, PHF2, LATS2, NOL4L, CCL4L2, SMAD7, GPR42, PIM1, HMCN1, ATN1, SH2D3C, ADAMTS7, ZNF618, SPI1, SMARCD3, GAS1, NFATC4, PLEKHG4B, ITM2A, CLIP3,
CXCR4, AUTS2, TEAD2, CITED2, ARHGAP17, GPR142, ANO8, RHOB, SPSB3, PCDH17, IFITM2, FGR, NAB2, C5AR1, TAGAP, CCL8, GLCCI1, DCHS2, UBE2R2, PIANP, NXF1, GPSM3, PTPRN2, FOXC2, HOXB8,
ZFP36L2, RTP5, ITPRIP, B4GALNT4, LY6H, LRCH4, TRABD2B, CCL4, GPR173, UNC5C, ADAMTS7P1, TMEM100, KRTAP4-8, MPO, COL13A1, CLEC10A, HOXD4, TSC22D1, CXXC5, RGS2, CAPN6, MEIS1, SRGN, PKDCC, MEIS2,
CXCR5, SLC32A1, FES, CLEC9A, ARHGAP4, HCLS1, TCF7L2, SLC22A17, HOXD10, ID2, TSPYL2, GIMAP7, PLEKHG1, HOXA5, CHST14, INTS15, IRF1, RFX1, SOCS1, MEX3A, OBP2A, TSPYL4, ETV4, NCOA7, LRRC4B,
MEOX1, KLHL14, MDK, CD4, STX11, TBX21, CRIP2, DTX1, TSPAN8, CHRNA1, HOXC4, GNAS, CRTC1, RP11-834C11.12, PLPPR3, SCX, FAM193B, ECEL1, RCN3, NFKBIA, PNMA3, DUSP8, SHC2, ING1, UNC5B,
LMO2, FAM89B, SIDT2, FIZ1, DCANP1, SALL1, DUSP2, NPR2, TTC28, PLD4, RPS23P8, C19orf38, HAS1, MARCKSL1, GGTA1P, MAP1LC3A, ARID5A, BCL2A1, PLK3, SLC15A3, DNMT3A, IP6K2, GFRA2, BCL7A, SMO
